Organism: Homo sapiens
Source: Human Reference Atlas ASCT+B tables
Organ: spleen
References: https://doi.org/10.1371/journal.pone.0229778; https://doi.org/10.1111/j.1365-2559.1986.tb02482.x; https://doi.org/10.1111/j.1365-2559.1985.tb02841.x; https://doi.org/10.1186/s13059-019-1906-x

Gene markers (1):
- AICDA+

Protein markers (4):
- CD27+
- IgD-
- Ki67+
- CD20+

Cell type: Germinal Center B Cell, spleen
Located in: Germinal Center
